Organism: Drosophila melanogaster
Source: Gene Ontology annotations
Aspect: molecular function
Evidence codes: IEA electronic annotation

Genes annotated directly (1):
- Datp (Diadenosine tetraphosphatase): enables, IEA

GO term: bis(5'-nucleosyl)-tetraphosphatase activity
Catalysis of the hydrolysis of P(1),P(4)-bis(5'-nucleosyl)tetraphosphate into two nucleotides.
Identifier: GO:0008796
Parent terms: is a pyrophosphatase activity
Child terms with annotated genes: bis(5'-nucleosyl)-tetraphosphatase (asymmetrical) activity (1)
